smooth muscle tissue development
Homo sapiens, Harmonizome dataset GO Biological Process Annotations 2025

The process whose specific outcome is the progression of smooth muscle over time, from its formation to the mature structure. (Gene Ontology, GO_0048745)

Link: http://amigo.geneontology.org/amigo/term/GO:0048745
Set type: biological process
Association: gene-biological process associations from curated gene annotations
Measurement: association by literature curation

Genes (10):
STRA6, BMP4, PROX1, EFEMP2, NF1, SHH, ENG, SMOX, MYLK, PTCH1
